MRPS27 (Homo sapiens): relations recorded in curated interaction databases

MRPS27 interacts with AARS2 (BioGRID) [PMID 34079125]; ABT1 (BioGRID) [PMID 33961781]; ACAD9 (BioGRID) [PMID 32877691]; AGO1 (IntAct) [PMID 17932509]; AGO2 (IntAct) [PMID 17932509]; ALYREF (IntAct/BioGRID) [PMID 30833792]; ANLN (BioGRID) [PMID 31586073]; APOBEC3D (BioGRID) [PMID 33961781]; ATAD3A (IntAct) [PMID 22453275]; ATAD3B (IntAct) [PMID 22453275]; AUH (BioGRID) [PMID 32877691]; AURKAIP1 (IntAct/BioGRID) [PMID 28514442, 29568061, 32737313, 33961781]; AURKB (IntAct/BioGRID) [PMID 23443559, 32707033]; BAP1 (BioGRID) [PMID 35446349]; BIRC3 (BioGRID) [PMID 30948266]; BRD7 (BioGRID) [PMID 30940648]; BTRC (BioGRID) [PMID 25900982]; BYSL (BioGRID) [PMID 35271311]; C1QBP (BioGRID) [PMID 22904065, 32877691]; C8orf82 (IntAct/BioGRID) [PMID 28514442, 32877691, 33961781]; CALM1 (BioGRID) [PMID 35271311]; CALM2 (BioGRID) [PMID 35271311]; CALM3 (BioGRID) [PMID 35271311]; CAND1 (IntAct/BioGRID) [PMID 21145461]; CAPRIN1 (BioGRID) [PMID 35271311].
MRPS27 interacts with CAPZB (BioGRID) [PMID 35271311]; CCDC90B (BioGRID) [PMID 32877691]; CCNF (BioGRID) [PMID 36114006]; CDK9 (BioGRID) [PMID 17643375]; CELF1 (BioGRID) [PMID 29395067]; CENPA (IntAct/BioGRID) [PMID 26496610]; CEP76 (BioGRID) [PMID 23443559]; CFTR (IntAct) [PMID 35156780, 36012204]; CGAS (BioGRID) [PMID 30471916]; CHCHD1 (IntAct/BioGRID) [PMID 32737313, 32877691]; CHMP4C (BioGRID) [PMID 31586073]; CIT (BioGRID) [PMID 31586073]; CLPB (BioGRID) [PMID 32877691]; CLPP (BioGRID) [PMID 32628020]; COPS5 (IntAct/BioGRID) [PMID 21145461, 31950832]; COQ8A (IntAct/BioGRID) [PMID 32707033]; COX15 (BioGRID) [PMID 32877691]; COX4I1 (BioGRID) [PMID 34079125]; COX8A (BioGRID) [PMID 34079125]; CRYZ (BioGRID) [PMID 32877691]; CS (BioGRID) [PMID 32877691, 34079125]; CSAG2 (IntAct) [PMID 32761762]; CSAG3 (IntAct) [PMID 32761762]; CTCF (BioGRID) [PMID 33961781, 35271311]; CUL1 (IntAct/BioGRID) [PMID 21145461].
MRPS27 interacts with CUL3 (IntAct/BioGRID) [PMID 21145461, 35563538]; DAP3 (IntAct/BioGRID) [PMID 20186120, 22939629, 28514442, 32737313, 33961781]; DDRGK1 (BioGRID) [PMID 32807901]; DDX28 (BioGRID) [PMID 32877691]; DHX30 (BioGRID) [PMID 32877691]; DIAPH1 (BioGRID) [PMID 35831314]; DNAJA1 (BioGRID) [PMID 35831314]; DNAJA3 (BioGRID) [PMID 33957083]; DNAJC1 (BioGRID) [PMID 26186194]; DNAJC15 (BioGRID) [PMID 33957083]; DNAJC19 (BioGRID) [PMID 33957083]; DNAJC21 (BioGRID) [PMID 33957083]; DNAJC28 (BioGRID) [PMID 33957083]; DNAJC4 (BioGRID) [PMID 33957083]; ECT2 (BioGRID) [PMID 31586073]; EFTUD2 (BioGRID) [PMID 28515276]; ELAVL1 (BioGRID) [PMID 19322201, 29395067]; EPDR1 (BioGRID) [PMID 33961781]; ERAL1 (BioGRID) [PMID 33961781]; ERBB3 (IntAct/BioGRID) [PMID 24189400, 35384245]; ESR1 (IntAct/BioGRID) [PMID 21182203, 31527615]; ESR2 (IntAct/BioGRID) [PMID 21182203, 29509190]; EXD2 (BioGRID) [PMID 32877691]; FAM120A (BioGRID) [PMID 33961781]; FASTKD2 (BioGRID) [PMID 32877691].
MRPS27 interacts with FASTKD3 (BioGRID) [PMID 32877691]; FASTKD5 (BioGRID) [PMID 32877691]; FBL (IntAct/BioGRID) [PMID 29568061]; FBXO31 (IntAct/BioGRID) [PMID 26496610]; FBXW11 (BioGRID) [PMID 25900982]; FERMT3 (IntAct/BioGRID) [PMID 26496610]; FGFR3 (IntAct/BioGRID) [PMID 35384245]; FLT1 (IntAct/BioGRID) [PMID 35384245]; FLT4 (IntAct/BioGRID) [PMID 35384245]; FNDC3A (BioGRID) [PMID 32963011]; FUS (IntAct) [PMID 27460707]; FZR1 (BioGRID) [PMID 33306668]; GADD45GIP1 (IntAct/BioGRID) [PMID 32737313, 33961781]; GAR1 (BioGRID) [PMID 33961781]; GATD3 (BioGRID) [PMID 32877691]; GFM1 (IntAct/BioGRID) [PMID 32737313, 32877691]; GFM2 (BioGRID) [PMID 32877691]; GNL2 (BioGRID) [PMID 33961781]; GRB7 (IntAct/BioGRID) [PMID 31980649]; GRK5 (BioGRID) [PMID 22952844]; GRSF1 (BioGRID) [PMID 23473034, 29395067, 32877691]; GSK3B (IntAct/BioGRID) [PMID 32707033]; H1-7 (BioGRID) [PMID 33961781]; H2AC11 (BioGRID) [PMID 33961781]; H2AC13 (BioGRID) [PMID 33961781].
MRPS27 interacts with H2AC15 (BioGRID) [PMID 33961781]; H2AC16 (BioGRID) [PMID 33961781]; H2AC17 (BioGRID) [PMID 33961781]; H3C1 (IntAct/BioGRID) [PMID 29568061]; H3C10 (IntAct/BioGRID) [PMID 29568061]; H3C11 (IntAct/BioGRID) [PMID 29568061]; H3C12 (IntAct/BioGRID) [PMID 29568061]; H3C2 (IntAct/BioGRID) [PMID 29568061]; H3C3 (IntAct/BioGRID) [PMID 29568061]; H3C4 (IntAct/BioGRID) [PMID 29568061]; H3C6 (IntAct/BioGRID) [PMID 29568061]; H3C7 (IntAct/BioGRID) [PMID 29568061]; H3C8 (IntAct/BioGRID) [PMID 29568061]; HABP4 (BioGRID) [PMID 28695742]; HAPSTR1 (BioGRID) [PMID 35776542]; HAUS2 (BioGRID) [PMID 23443559]; HDGF (BioGRID) [PMID 21907836]; HEXIM1 (BioGRID) [PMID 29845934]; HINT2 (BioGRID) [PMID 32877691]; HNF4A (BIND) [PMID 14988562]; HNRNPA1 (BioGRID) [PMID 17643375, 25324306]; HNRNPU (IntAct/BioGRID) [PMID 26496610, 33961781]; HSCB (BioGRID) [PMID 33957083]; HSF1 (BioGRID) [PMID 36339263]; HSPD1 (IntAct/BioGRID) [PMID 29568061].
MRPS27 interacts with IGF2BP1 (BioGRID) [PMID 29395067, 35271311]; IGF2BP2 (BioGRID) [PMID 29395067]; IGF2BP3 (BioGRID) [PMID 33961781]; ILF3 (BioGRID) [PMID 22939629]; IMMP2L (IntAct/BioGRID) [PMID 31617661]; ITFG1 (BioGRID) [PMID 25437307]; JUN (IntAct) [PMID 25609649]; KBTBD7 (BioGRID) [PMID 33961781]; KHDRBS2 (BioGRID) [PMID 17643375]; KIF14 (BioGRID) [PMID 31586073]; KIF23 (BioGRID) [PMID 31586073]; KLF12 (IntAct/BioGRID) [PMID 35140242]; KLF15 (IntAct/BioGRID) [PMID 35140242]; KLF16 (IntAct/BioGRID) [PMID 35140242]; KLF4 (IntAct/BioGRID) [PMID 35140242]; L1TD1 (IntAct) [PMID 25702638]; LARP7 (BioGRID) [PMID 26725010, 29845934]; LIN28A (IntAct/BioGRID) [PMID 33961781, 34816099]; LONP1 (BioGRID) [PMID 32877691]; LRPPRC (BioGRID) [PMID 32877691]; LRRC15 (BioGRID) [PMID 26186194]; LRRK2 (IntAct) [PMID 31046837]; LSM14A (BioGRID) [PMID 35271311]; LUC7L (BioGRID) [PMID 26186194]; LUC7L2 (BioGRID) [PMID 35831314].
MRPS27 interacts with LUC7L3 (BioGRID) [PMID 35831314]; MAFB (BioGRID) [PMID 31822558]; MAK (IntAct/BioGRID) [PMID 32707033]; MALAT1 (BioGRID) [PMID 28973437]; MAPT (BioGRID) [PMID 36634849]; MARK3 (IntAct/BioGRID) [PMID 32707033]; MAST1 (IntAct/BioGRID) [PMID 32707033]; MCAT (BioGRID) [PMID 33961781]; MCU (BioGRID) [PMID 32877691]; MCUB (BioGRID) [PMID 32877691]; MCUR1 (BioGRID) [PMID 32877691]; MDH2 (BioGRID) [PMID 32877691]; MEN1 (BioGRID) [PMID 35850772]; MEPCE (BioGRID) [PMID 29845934]; METTL15 (BioGRID) [PMID 32877691]; METTL17 (IntAct/BioGRID) [PMID 28514442, 32877691, 33961781]; MEX3B (BioGRID) [PMID 29395067]; MEX3C (IntAct) [PMID 22863774]; MGST3 (IntAct) [PMID 29568061]; MKI67 (IntAct/BioGRID) [PMID 26949251]; MOV10 (BioGRID) [PMID 22658674]; MRM1 (BioGRID) [PMID 29568061]; MRPL10 (IntAct/DIP) [PMID 22003127, 32737313]; MRPL11 (IntAct/BioGRID) [PMID 32737313, 32877691]; MRPL12 (IntAct/DIP/BioGRID) [PMID 20186120, 22003127, 32737313].
MRPS27 interacts with MRPL13 (IntAct) [PMID 32737313]; MRPL14 (IntAct) [PMID 32737313]; MRPL15 (IntAct) [PMID 32737313]; MRPL16 (IntAct) [PMID 32737313]; MRPL17 (IntAct) [PMID 32737313]; MRPL18 (BioGRID) [PMID 33961781]; MRPL19 (IntAct) [PMID 32737313]; MRPL2 (IntAct/BioGRID) [PMID 32737313, 33961781]; MRPL20 (IntAct) [PMID 32737313]; MRPL21 (IntAct) [PMID 32737313]; MRPL23 (IntAct) [PMID 32737313]; MRPL24 (IntAct) [PMID 32737313]; MRPL27 (IntAct) [PMID 32737313]; MRPL28 (IntAct) [PMID 32737313]; MRPL3 (IntAct/BioGRID) [PMID 20186120, 32737313]; MRPL30 (IntAct) [PMID 32737313]; MRPL32 (IntAct) [PMID 32737313]; MRPL33 (IntAct) [PMID 32737313]; MRPL34 (IntAct) [PMID 32737313]; MRPL35 (IntAct) [PMID 32737313]; MRPL36 (IntAct) [PMID 32737313]; MRPL37 (IntAct/DIP) [PMID 22003127, 32737313]; MRPL38 (IntAct) [PMID 32737313]; MRPL39 (IntAct) [PMID 32737313]; MRPL4 (IntAct) [PMID 32737313].
MRPS27 interacts with MRPL40 (IntAct) [PMID 32737313]; MRPL41 (IntAct) [PMID 32737313]; MRPL42 (IntAct) [PMID 32737313]; MRPL43 (IntAct) [PMID 32737313]; MRPL44 (IntAct) [PMID 32737313]; MRPL45 (IntAct/DIP) [PMID 22003127, 32737313]; MRPL46 (IntAct) [PMID 32737313]; MRPL47 (IntAct) [PMID 32737313]; MRPL48 (IntAct) [PMID 32737313]; MRPL49 (IntAct) [PMID 32737313]; MRPL50 (IntAct) [PMID 32737313]; MRPL51 (IntAct) [PMID 32737313]; MRPL53 (IntAct) [PMID 32737313]; MRPL54 (IntAct) [PMID 32737313]; MRPL55 (IntAct) [PMID 32737313]; MRPL57 (IntAct) [PMID 32737313]; MRPL58 (IntAct/BioGRID) [PMID 20186120, 32737313, 32877691]; MRPL9 (IntAct) [PMID 32737313]; MRPS10 (IntAct/DIP/BioGRID) [PMID 22003127, 28514442, 32737313, 33961781]; MRPS11 (IntAct/BioGRID) [PMID 28514442, 32737313, 33961781]; MRPS12 (IntAct/BioGRID) [PMID 32737313, 32877691]; MRPS14 (IntAct/BioGRID) [PMID 28514442, 32737313, 33961781]; MRPS15 (IntAct/BioGRID) [PMID 22841715, 28514442, 32737313, 33961781]; MRPS16 (IntAct/BioGRID) [PMID 24981860, 28514442, 32737313, 33961781]; MRPS17 (IntAct/BioGRID) [PMID 32737313, 33961781].
MRPS27 interacts with MRPS18A (IntAct) [PMID 32737313]; MRPS18B (IntAct/DIP/BioGRID) [PMID 22003127, 28514442, 32737313, 33961781]; MRPS18C (IntAct/BioGRID) [PMID 28514442, 32737313, 33961781]; MRPS2 (IntAct/BioGRID) [PMID 28514442, 32737313, 33961781]; MRPS21 (IntAct/BioGRID) [PMID 28514442, 32737313, 33961781]; MRPS22 (IntAct/BioGRID) [PMID 26344197, 28514442, 32737313, 33961781]; MRPS23 (IntAct/BioGRID) [PMID 22939629, 28514442, 31536960, 32737313, 33961781]; MRPS24 (IntAct/BioGRID) [PMID 28514442, 32737313, 33961781]; MRPS25 (IntAct/BioGRID) [PMID 28514442, 32737313, 33961781]; MRPS26 (IntAct/BioGRID) [PMID 28514442, 32737313, 32877691, 33961781]; MRPS28 (IntAct/BioGRID) [PMID 26344197, 28514442, 32737313, 33961781]; MRPS30 (IntAct) [PMID 32737313]; MRPS31 (IntAct/BioGRID) [PMID 26186194, 28514442, 32737313, 33961781]; MRPS33 (IntAct/BioGRID) [PMID 28514442, 32737313, 33961781]; MRPS34 (IntAct/BioGRID) [PMID 28514442, 31536960, 32737313, 33961781]; MRPS35 (IntAct/BioGRID) [PMID 28514442, 32737313, 33961781]; MRPS5 (IntAct/BioGRID) [PMID 26186194, 28514442, 32737313, 33961781]; MRPS6 (IntAct/BioGRID) [PMID 32737313, 33961781]; MRPS7 (IntAct/BioGRID) [PMID 28514442, 32737313, 33961781]; MRPS9 (IntAct/BioGRID) [PMID 28514442, 32737313, 33961781]; MRRF (BioGRID) [PMID 32877691]; MTERF3 (BioGRID) [PMID 32877691]; MTFMT (BioGRID) [PMID 32877691]; MTG1 (BioGRID) [PMID 32877691]; MTG2 (BioGRID) [PMID 32877691].
MRPS27 interacts with MTIF2 (BioGRID) [PMID 32877691]; MTIF3 (BioGRID) [PMID 32877691]; MTNAP1 (BioGRID) [PMID 32877691]; MTRES1 (BioGRID) [PMID 32877691]; MTRF1 (BioGRID) [PMID 32877691]; MTRF1L (BioGRID) [PMID 32877691]; MTRFR (BioGRID) [PMID 32877691]; MYC (BioGRID) [PMID 35013218]; MYCN (BioGRID) [PMID 35013218]; MYH7B (IntAct/BioGRID) [PMID 26496610]; NECAB2 (IntAct/BioGRID) [PMID 25416956]; NEIL1 (BioGRID) [PMID 33961781]; NFX1 (BioGRID) [PMID 31059266]; NGRN (BioGRID) [PMID 32877691]; NINL (BioGRID) [PMID 26485645]; NOA1 (IntAct/BioGRID) [PMID 19103604, 28514442, 33961781]; NOL12 (BioGRID) [PMID 26186194]; NOP16 (BioGRID) [PMID 33961781]; NOP53 (BioGRID) [PMID 33961781]; NPM1 (BioGRID) [PMID 35271311]; NPM3 (BioGRID) [PMID 35271311]; NR2C2 (BioGRID) [PMID 30463901]; NR3C1 (BioGRID) [PMID 31182584]; NTRK1 (BioGRID) [PMID 25921289]; NXF1 (BioGRID) [PMID 22658674].
MRPS27 interacts with OTC (BioGRID) [PMID 32877691]; PARD6B (BioGRID) [PMID 35831314]; PDGFB (BioGRID) [PMID 33961781]; PDHA1 (BioGRID) [PMID 34079125]; PDK1 (IntAct/BioGRID) [PMID 29568061]; PHB1 (BioGRID) [PMID 27025967]; PHF8 (IntAct/BioGRID) [PMID 26496610]; PLEKHA4 (BioGRID) [PMID 31091453]; PMPCA (BioGRID) [PMID 32877691]; PMPCB (BioGRID) [PMID 32877691]; PPP2R2B (IntAct/BioGRID) [PMID 19156129, 28330616]; PRKN (BioGRID) [PMID 24244333, 35256949, 35509820]; PRPF8 (BioGRID) [PMID 28515276]; PRR3 (BioGRID) [PMID 33961781]; PRRC2A (BioGRID) [PMID 29395067]; PSKH1 (IntAct/BioGRID) [PMID 32707033]; PTCD3 (IntAct/BioGRID) [PMID 28514442, 32737313, 33961781]; PTEN (BioGRID) [PMID 31685992]; PTPN3 (BioGRID) [PMID 28675297]; PTPRR (IntAct/BioGRID) [PMID 31980649]; RAF1 (BioGRID) [PMID 36244648]; RARA (BioGRID) [PMID 35271311]; RBM39 (BioGRID) [PMID 28302793, 35271311]; RBMS1 (BioGRID) [PMID 29395067]; RBMS2 (BioGRID) [PMID 33961781].
MRPS27 interacts with RC3H1 (BioGRID) [PMID 30209976]; RC3H2 (BioGRID) [PMID 30209976]; RCHY1 (BioGRID) [PMID 34091597]; RECQL4 (BioGRID) [PMID 29229926]; RHOG (BioGRID) [PMID 31871319]; RIOK2 (IntAct/BioGRID) [PMID 23455922]; RMND1 (BioGRID) [PMID 32877691]; RPL10 (IntAct/BioGRID) [PMID 26496610, 33961781]; RPL13 (BioGRID) [PMID 26186194, 33961781]; RPL17 (BioGRID) [PMID 33961781]; RPL35 (BioGRID) [PMID 33961781]; RPL4 (BioGRID) [PMID 33961781]; RPL6 (BioGRID) [PMID 26186194]; RPS15 (BioGRID) [PMID 33961781]; RPS6 (IntAct/BioGRID) [PMID 29568061, 33961781]; RPS8 (BioGRID) [PMID 26186194, 33961781]; RPTOR (BioGRID) [PMID 25940091]; RPUSD3 (BioGRID) [PMID 32877691]; RPUSD4 (BioGRID) [PMID 32877691]; RUFY1 (BioGRID) [PMID 36282215]; S100A2 (BioGRID) [PMID 33961781]; SERBP1 (BioGRID) [PMID 28695742]; SLC25A51 (BioGRID) [PMID 32877691]; SLIRP (BioGRID) [PMID 32877691]; SMURF1 (BioGRID) [PMID 23184937].
MRPS27 interacts with SNAI1 (BioGRID) [PMID 29331416]; SNRNP48 (BioGRID) [PMID 34133714]; SNRNP70 (BioGRID) [PMID 29802200]; SNX27 (BioGRID) [PMID 34315543]; SOX15 (IntAct/BioGRID) [PMID 35140242]; SOX2 (IntAct/BioGRID) [PMID 34732716, 35140242]; SRP14 (BioGRID) [PMID 33961781]; SRSF3 (BioGRID) [PMID 33961781]; SRSF6 (BioGRID) [PMID 33961781]; SRSF7 (BioGRID) [PMID 33961781]; SSBP1 (IntAct/BioGRID) [PMID 22453275, 32877691]; STAU1 (BioGRID) [PMID 30948266]; STRBP (IntAct/BioGRID) [PMID 28514442, 33961781]; SUPV3L1 (BioGRID) [PMID 33961781]; SURF1 (BioGRID) [PMID 32877691]; TACO1 (BioGRID) [PMID 32877691]; TAGLN (IntAct) [PMID 32774160]; TARDBP (BioGRID) [PMID 20020773]; TBRG4 (BioGRID) [PMID 32877691]; TCF7L2 (IntAct/BioGRID) [PMID 30833792]; TEFM (BioGRID) [PMID 32877691]; TEK (IntAct/BioGRID) [PMID 35384245]; TFAM (IntAct/BioGRID) [PMID 22453275, 32877691]; THAP12 (BioGRID) [PMID 33961781]; THOC2 (IntAct/BioGRID) [PMID 26496610].
MRPS27 interacts with THOC5 (IntAct/BioGRID) [PMID 26496610]; TIMM29 (BioGRID) [PMID 32877691]; TIPARP (BioGRID) [PMID 35439318]; TLX1 (IntAct/BioGRID) [PMID 35140242]; TLX2 (IntAct/BioGRID) [PMID 35140242]; TLX3 (IntAct/BioGRID) [PMID 35140242]; TMEM70 (BioGRID) [PMID 32877691]; TP53 (BioGRID) [PMID 23443559]; TRA2A (BioGRID) [PMID 26186194]; TRAP1 (BioGRID) [PMID 34079125]; TRIM28 (BioGRID) [PMID 29955894]; TRIM31 (BioGRID) [PMID 34650049]; TRIM67 (BioGRID) [PMID 36215168]; TRMT10B (IntAct/BioGRID) [PMID 26186194, 28514442, 33961781]; TRMT61B (IntAct/BioGRID) [PMID 29568061]; TRUB2 (BioGRID) [PMID 32877691]; TSFM (BioGRID) [PMID 32877691]; TSNAX (IntAct/BioGRID) [PMID 26496610]; TUFM (BioGRID) [PMID 32877691]; UFL1 (BioGRID) [PMID 32807901]; VIRMA (BioGRID) [PMID 29507755]; VWA8 (BioGRID) [PMID 32877691]; WDR5 (BioGRID) [PMID 33022573]; XRN2 (BioGRID) [PMID 29395067]; YBX1 (IntAct/BioGRID) [PMID 22118625, 33961781].
MRPS27 interacts with YBX3 (BioGRID) [PMID 33961781]; YWHAQ (BioGRID) [PMID 15161933]; YWHAZ (IntAct) [PMID 15161933]; ZC3H18 (BioGRID) [PMID 29298432]; ZC3H3 (BioGRID) [PMID 33961781]; ZC3HAV1 (BioGRID) [PMID 29395067]; ZEB1 (BioGRID) [PMID 34462429]; ZFR (BioGRID) [PMID 33961781]; ZNF574 (BioGRID) [PMID 33961781]; ZNF707 (BioGRID) [PMID 26186194]; ZNF746 (BioGRID) [PMID 25315684]; ZRANB1 (BioGRID) [PMID 35944360]; ZSCAN26 (IntAct/BioGRID) [PMID 26496610].
MRPS27 is in a complex with AURKAIP1 (IntAct) [PMID 14681455, 25838379, 26789594, 27023846]; CHCHD1 (IntAct) [PMID 14681455, 25838379, 26789594, 27023846]; DAP3 (IntAct/CORUM) [PMID 14681386, 14681455, 25838379, 26789594, 27023846]; KGD4 (CORUM) [PMID 14681386]; LACTB (CORUM) [PMID 14681386]; MRPL1 (CORUM) [PMID 14681386]; MRPL10 (CORUM) [PMID 14681386]; MRPL11 (CORUM) [PMID 14681386]; MRPL12 (CORUM) [PMID 14681386]; MRPL13 (CORUM) [PMID 14681386]; MRPL14 (CORUM) [PMID 14681386]; MRPL15 (CORUM) [PMID 14681386]; MRPL16 (CORUM) [PMID 14681386]; MRPL17 (CORUM) [PMID 14681386]; MRPL18 (CORUM) [PMID 14681386]; MRPL19 (CORUM) [PMID 14681386]; MRPL2 (CORUM) [PMID 14681386]; MRPL20 (CORUM) [PMID 14681386]; MRPL21 (CORUM) [PMID 14681386]; MRPL22 (CORUM) [PMID 14681386]; MRPL23 (CORUM) [PMID 14681386]; MRPL24 (CORUM) [PMID 14681386]; MRPL27 (CORUM) [PMID 14681386]; MRPL28 (CORUM) [PMID 14681386]; MRPL3 (CORUM) [PMID 14681386].
MRPS27 is in a complex with MRPL30 (CORUM) [PMID 14681386]; MRPL32 (CORUM) [PMID 14681386]; MRPL33 (CORUM) [PMID 14681386]; MRPL34 (CORUM) [PMID 14681386]; MRPL35 (CORUM) [PMID 14681386]; MRPL36 (CORUM) [PMID 14681386]; MRPL37 (CORUM) [PMID 14681386]; MRPL38 (CORUM) [PMID 14681386]; MRPL39 (CORUM) [PMID 14681386]; MRPL4 (CORUM) [PMID 14681386]; MRPL40 (CORUM) [PMID 14681386]; MRPL41 (CORUM) [PMID 14681386]; MRPL42 (CORUM) [PMID 14681386]; MRPL43 (CORUM) [PMID 14681386]; MRPL44 (CORUM) [PMID 14681386]; MRPL45 (CORUM) [PMID 14681386]; MRPL46 (CORUM) [PMID 14681386]; MRPL47 (CORUM) [PMID 14681386]; MRPL48 (CORUM) [PMID 14681386]; MRPL49 (CORUM) [PMID 14681386]; MRPL50 (CORUM) [PMID 14681386]; MRPL51 (CORUM) [PMID 14681386]; MRPL52 (CORUM) [PMID 14681386]; MRPL53 (CORUM) [PMID 14681386]; MRPL54 (CORUM) [PMID 14681386].
MRPS27 is in a complex with MRPL55 (CORUM) [PMID 14681386]; MRPL9 (CORUM) [PMID 14681386]; MRPS10 (IntAct/CORUM) [PMID 14681386, 14681455, 25838379, 26789594, 27023846]; MRPS11 (IntAct/CORUM) [PMID 14681386, 14681455, 25838379, 26789594, 27023846]; MRPS12 (IntAct/CORUM) [PMID 14681386, 14681455, 25838379, 26789594, 27023846]; MRPS14 (IntAct/CORUM) [PMID 14681386, 14681455, 25838379, 26789594, 27023846]; MRPS15 (IntAct/CORUM) [PMID 14681386, 14681455, 25838379, 26789594, 27023846]; MRPS16 (IntAct/CORUM) [PMID 14681386, 14681455, 25838379, 26789594, 27023846]; MRPS17 (IntAct/CORUM) [PMID 14681386, 14681455, 25838379, 26789594, 27023846]; MRPS18A (CORUM) [PMID 14681386]; MRPS18B (IntAct/CORUM) [PMID 14681386, 14681455, 25838379, 26789594, 27023846]; MRPS18C (IntAct/CORUM) [PMID 14681386, 14681455, 25838379, 26789594, 27023846]; MRPS2 (IntAct/CORUM) [PMID 14681386, 14681455, 25838379, 26789594, 27023846]; MRPS21 (IntAct/CORUM) [PMID 14681386, 14681455, 25838379, 26789594, 27023846]; MRPS22 (IntAct/CORUM) [PMID 14681386, 14681455, 25838379, 26789594, 27023846]; MRPS23 (IntAct/CORUM) [PMID 14681386, 14681455, 25838379, 26789594, 27023846]; MRPS24 (IntAct/CORUM) [PMID 14681386, 14681455, 25838379, 26789594, 27023846]; MRPS25 (IntAct/CORUM) [PMID 14681386, 14681455, 25838379, 26789594, 27023846]; MRPS26 (IntAct/CORUM) [PMID 14681386, 14681455, 25838379, 26789594, 27023846]; MRPS28 (IntAct/CORUM) [PMID 14681386, 14681455, 25838379, 26789594, 27023846]; MRPS30 (CORUM) [PMID 14681386]; MRPS31 (IntAct/CORUM) [PMID 14681386, 14681455, 25838379, 26789594, 27023846]; MRPS33 (IntAct/CORUM) [PMID 14681386, 14681455, 25838379, 26789594, 27023846]; MRPS34 (IntAct/CORUM) [PMID 14681386, 14681455, 25838379, 26789594, 27023846]; MRPS35 (IntAct/CORUM) [PMID 14681386, 14681455, 25838379, 26789594, 27023846].
MRPS27 is in a complex with MRPS5 (IntAct/CORUM) [PMID 14681386, 14681455, 25838379, 26789594, 27023846]; MRPS6 (IntAct/CORUM) [PMID 14681386, 14681455, 25838379, 26789594, 27023846]; MRPS7 (IntAct/CORUM) [PMID 14681386, 14681455, 25838379, 26789594, 27023846]; MRPS9 (IntAct/CORUM) [PMID 14681386, 14681455, 25838379, 26789594, 27023846]; PTCD3 (IntAct) [PMID 14681455, 25838379, 26789594, 27023846].